Organism: Gallus gallus
Source: Gene Ontology annotations
Aspect: cellular component
Evidence codes: IBA biological aspect of ancestor; IEA electronic annotation

Genes annotated directly (2):
- GNAI2 (G protein subunit alpha i2): part of, IBA
- GNB5 (G protein subunit beta 5): part of, IBA

Genes annotated directly: part of, IBA; IEA (12):
GNA12, GNA13, GNA14, GNAI1, GNAI3, GNAL, GNAT2, GNAT3, GNAZ, GNB1, GNB3, GNB4

Genes annotated directly: part of, IEA; IBA (4):
- GNGT2 (G protein subunit gamma transducin 2)
- GNG11 (G protein subunit gamma 11)
- GNG7 (G protein subunit gamma 7)
- GNG5 (G protein subunit gamma 5)

Genes annotated directly: part of, IEA (10):
GNG10 GNAQ GNAS GNG12 GNA11 GNAT1 GNG2 GNG4 GNAO1 GNG13

GO term: heterotrimeric G-protein complex
Any of a family of heterotrimeric GTP-binding and hydrolyzing proteins; they belong to a superfamily of GTPases that includes monomeric proteins such as EF-Tu and RAS. Heterotrimeric G-proteins consist of three subunits; the alpha subunit contains the guanine nucleotide binding site and possesses GTPase activity; the beta and gamma subunits are tightly associated and function as a beta-gamma heterodimer; extrinsic plasma membrane proteins (cytoplasmic face) that function as a complex to transduce signals from G protein-coupled receptors to an effector protein.
Identifier: GO:0005834
Parent terms: is a plasma membrane protein complex; is a GTPase complex; part of extrinsic component of cytoplasmic side of plasma membrane
